Organism: Caenorhabditis elegans
Source: WormBase phenotype annotations

Genes whose perturbation gives this phenotype (8):
- anr-1 (ncRNA): (RNAi) WBPaper00040843
- sir-2.1 (NAD-dependent protein deacetylase sir-2.1): (RNAi) WBPaper00040843
- hda-1 (Histone deacetylase 1): (RNAi) WBPaper00025192
- dpy-27 (Chromosome condensation protein dpy-27): (RNAi) WBPaper00040843
- set-1 (Histone-lysine N-methyltransferase set-1;SET domain-containing protein): (RNAi) WBPaper00040843
- cra-1 (N-terminal acetyltransferase B complex subunit NAA25 homolog): (RNAi) WBPaper00050461
- sdc-2 (Sex determination and dosage compensation protein sdc-2): (RNAi) WBPaper00040843
- cbp-1 (Protein cbp-1): (RNAi) WBPaper00035483; (RNAi) WBPaper00005790

Further genes annotated to more specific terms (1):
- acer-1 (Acetyl-CoA hydrolase)

Phenotype: protein acetylation variant
Variations in the processes that incorporate acetyl groups to one or more amino acids within a protein, compared to control. An acetyl group is CH3CO-.
Identifier: WBPhenotype:0001917
Parent terms: is a protein modification variant
Child terms with annotated genes: protein acetylation increased (1)
